protein import into mitochondrial intermembrane space
Saccharomyces cerevisiae S288C, Gene Ontology annotations

The import of proteins from the cytosol across the outer mitochondrial membrane into the intermembrane space.

Identifier: GO:0045041
Synonyms: mitochondrial intermembrane space protein import; protein import into mitochondrial IMS; protein transport into mitochondrial IMS; protein transport into mitochondrial intermembrane space
Parent terms: is a mitochondrial protein import pathway
Child terms with annotated genes: protein import into the intermembrane space via the disulfide relay system (2)
Aspect: biological process
Evidence codes: IBA biological aspect of ancestor; IDA direct assay; IEA electronic annotation; IMP mutant phenotype; IPI physical interaction; NAS non-traceable author statement

Genes annotated directly (10):
- MGR3 (Mgr3p): involved in, NAS PMID:22993211
- YME1 (i-AAA protease YME1): involved in, IDA PMID:16966379; IMP PMID:16966379; NAS PMID:22993211
- TCM62 (Tcm62p): involved in, IBA
- MGR1 (Mgr1p): involved in, NAS PMID:22993211
- MIA40 (Mia40p): involved in, IMP PMID:15359280; IMP PMID:15364952; IPI with ERV1 PMID:15989955; IPI with TIM17 PMID:15989955; 7 more
- ERV1 (flavin-linked sulfhydryl oxidase): involved in, IMP PMID:16181637
- MIC60 (Mic60p): involved in, IMP PMID:21944719; IPI with MIA40 PMID:21944719
- HSP10 (Hsp10p): involved in, IMP PMID:7913473
- HSP60 (chaperone ATPase HSP60): involved in, IMP PMID:1347713; IBA
- HOT13 (Hot13p): involved in, IMP PMID:15294910; IBA

Complexes and other annotated entities (1):
- i-AAA complex: involved in, NAS PMID:22993211
